positive regulation of activation of membrane attack complex
Rattus norvegicus, Gene Ontology annotations

Any process that activates, maintains or increases the frequency, rate or extent of the activation of the membrane attack complex components of the complement cascade.

Identifier: GO:0001970
Synonyms: positive regulation of activation of MAC; positive regulation of MAC assembly; positive regulation of MAC formation; positive regulation of membrane attack complex assembly; positive regulation of membrane attack complex formation; up regulation of activation of membrane attack complex
Parent terms: is a regulation of activation of membrane attack complex; is a positive regulation of complement activation
Regulates: positively regulates activation of membrane attack complex
Aspect: biological process
Evidence codes: ISO sequence orthology

Genes annotated directly (2):
- C6 (complement C6): involved in, ISO
- C3 (complement C3): involved in, ISO
